# buphthalmos

Organism: Danio rerio
Source: Alliance of Genome Resources disease annotations
Evidence codes: IEA electronic annotation; TAS traceable author statement

A hydrophthalmos characterized by early onset glaucoma in one or both eyes with elevated intraocular pressure, increased corneal diameter, and swelling of the globe and has symptom early vision loss, photophobia, blepharospasm, tearing, increased corneal diameter, increased corneal thickness, and enlarged globe. Buphthalmos is caused by severe congenital defects of the trabecular meshwork and anterior chamber angle that block aqueous outflow and raises intraocular pressure, leading to optic nerve atrophy and early vision loss.

Associated genes (5):
- cyp1b1 (cytochrome P450 family 1 subfamily B member 1): implicated via orthology, IEA based on CYP1B1 (Hsa); IEA based on CYP1B1 (Hsa), Cyp1b1 (Mmu)
- foxc1a (forkhead box C1a): implicated via orthology, IEA based on Foxc1 (Mmu)
- foxc1b (forkhead box C1b): implicated via orthology, IEA based on Foxc1 (Mmu)
- lrp2a (low density lipoprotein receptor-related protein 2a): implicated, TAS (mw1) PMID:21379331
- tyr (tyrosinase): implicated via orthology, IEA based on Tyr (Mmu)

Identifier: DOID:11211
Synonyms: GLAUCOMA 3A; GLC3; GLC3A; primary congenital glaucoma 3, A; primary congenital glaucoma 3A; simple buphthalmos
Parent terms: is a primary congenital glaucoma; is a hydrophthalmos
